EBF1
Homo sapiens, Harmonizome dataset Pathway Commons Protein-Protein Interactions

early B-cell factor 1.  (NCBI Entrez Gene Database, 1879)

Link: http://www.ncbi.nlm.nih.gov/gene/1879
Set type: interacting protein
Association: protein-protein associations from low-throughput or high-throughput protein-protein interaction data
Measurement: association by data aggregation

Genes (66):
ARHGAP35 ARID1A ARNT2 ATF7 BCL11A BCL6 CACNA1A CREBBP CSMD1 DDX6 DNAH9 DROSHA E2F3 EHMT1 EIF2AK3 EIF4ENIF1 ELF1 EP300 EPHB6 ERCC5 HDAC4 HDAC5 HDAC9 HELZ2 HNF1A
HSF4 IDI2 KDM2A KIF13B KMT2B LPAR2 LPAR4 LSM1 MAPK8IP3 MED23 MTMR6 NCOR2 NKRF OLA1 OSBPL1A PANX3 PARP12 PAX5 PCDH9 PLPP3 POU2F3 PPARGC1A SAE1 SENP7 SIN3A
SMO SPEN SPTLC2 TBL1XR1 TNFRSF8 TRAF3IP3 TRIB3 UTP6 WDR35 WNK4 WNT16 YY1 ZMYND8 ZNF423 ZNF443 ZNF521
